Organism: Saccharomyces cerevisiae S288C
Source: Saccharomyces Genome Database phenotype annotations

Genes whose perturbation gives this phenotype (151):
- PRO2: null, homozygous diploid, competitive growth, Relative fitness score: -1.72 PMID:19321002
- YMR057C: null, homozygous diploid, competitive growth, Relative fitness score: -2.56 PMID:19321002
- VPS71 (Vps71p): null, homozygous diploid, competitive growth, Relative fitness score: -1.62 PMID:19321002
- BSD2: null, homozygous diploid, competitive growth, Relative fitness score: -1.36 PMID:19321002
- FIS1: null, homozygous diploid, competitive growth, Relative fitness score: -1.94 PMID:19321002
- GAL11: null, homozygous diploid PMID:21908599
- YPS7: null, homozygous diploid, competitive growth, Relative fitness score: -1.93 PMID:19321002
- PMP3: null, homozygous diploid, competitive growth, Relative fitness score: -1.56 PMID:19321002
- GRX3: null, homozygous diploid, competitive growth, Relative fitness score: -1.43 PMID:19321002
- RAD23: null, homozygous diploid, competitive growth, Relative fitness score: -1.3 PMID:19321002
- RIM13: null, homozygous diploid, competitive growth, Relative fitness score: -2.11 PMID:19321002
- PHO23 (Pho23p): null, homozygous diploid, competitive growth, Relative fitness score: -1.46 PMID:19321002
- MRS4: null, homozygous diploid PMID:19321002; null, homozygous diploid, competitive growth, Relative fitness score: -3.55 PMID:19321002
- HEM25: null, homozygous diploid, competitive growth, Relative fitness score: -2.39 PMID:19321002
- RAV1: null, homozygous diploid, competitive growth, Relative fitness score: -3.52 PMID:19321002
- PEX19: null, homozygous diploid, competitive growth, Relative fitness score: -2.5 PMID:19321002
- DFG16: null, homozygous diploid, competitive growth, Relative fitness score: -1.72 PMID:19321002
- SCJ1: null, homozygous diploid, competitive growth, Relative fitness score: -1.63 PMID:19321002
- CTR1: null, homozygous diploid PMID:21908599
- MNL1: null, homozygous diploid, competitive growth, Relative fitness score: -1.12 PMID:19321002
- PEX1: null, homozygous diploid, competitive growth, Relative fitness score: -2.14 PMID:19321002
- BRE2: null, homozygous diploid, competitive growth, Relative fitness score: -1.03 PMID:19321002
- AFT1: null, homozygous diploid PMID:19321002; null, homozygous diploid PMID:21908599
- UME1: null, homozygous diploid PMID:19321002; null, homozygous diploid, competitive growth, Relative fitness score: -2.85 PMID:19321002
- APM3: null, homozygous diploid, competitive growth, Relative fitness score: -1.58 PMID:19321002
- YJL211C: null, homozygous diploid, competitive growth, Relative fitness score: -2.7 PMID:19321002
- IRS4: null, homozygous diploid, competitive growth, Relative fitness score: -3.01 PMID:19321002
- VPS28: null, homozygous diploid, competitive growth, Relative fitness score: -3.28 PMID:19321002
- VMA13: null, homozygous diploid PMID:21908599
- CTI6: null, homozygous diploid, competitive growth, Relative fitness score: -3.65 PMID:19321002
- TPK1 (cAMP-dependent protein kinase catalytic subunit TPK1): null, homozygous diploid, competitive growth, Relative fitness score: -1.28 PMID:19321002
- VID24: null, homozygous diploid, competitive growth, Relative fitness score: -1.26 PMID:19321002
- VMA21: null, homozygous diploid PMID:21908599
- SNF7: null, homozygous diploid, competitive growth, Relative fitness score: -3.18 PMID:19321002
- YGR122W: null, homozygous diploid, competitive growth, Relative fitness score: -2.45 PMID:19321002
- APS3: null, homozygous diploid, competitive growth, Relative fitness score: -1.84 PMID:19321002
- SYS1: null, homozygous diploid, competitive growth, Relative fitness score: -2.61 PMID:19321002
- RRD1: null, homozygous diploid, competitive growth, Relative fitness score: -1.45 PMID:19321002
- ERV14: null, homozygous diploid PMID:21908599
- TIM18: null, homozygous diploid, competitive growth, Relative fitness score: -1.16 PMID:19321002
- VPS36: null, homozygous diploid, competitive growth, Relative fitness score: -2.68 PMID:19321002
- SUR2: null, homozygous diploid, competitive growth, Relative fitness score: -1.14 PMID:19321002
- EPS1: null, homozygous diploid, competitive growth, Relative fitness score: -1.51 PMID:19321002
- STV1: null, homozygous diploid PMID:19321002; null, homozygous diploid, competitive growth, Relative fitness score: -3.22 PMID:19321002
- VMS1 (Vms1p): null, homozygous diploid, competitive growth, Relative fitness score: -1.75 PMID:19321002
- PEX4: null, homozygous diploid, competitive growth, Relative fitness score: -1.71 PMID:19321002
- LEM3: null, homozygous diploid, competitive growth, Relative fitness score: -1.35 PMID:19321002; null, homozygous diploid PMID:21908599
- MSA2: null, homozygous diploid, competitive growth, Relative fitness score: -0.85 PMID:19321002
- PEX5: null, homozygous diploid, competitive growth, Relative fitness score: -1.45 PMID:19321002
- RFX1: null, homozygous diploid, competitive growth, Relative fitness score: -2.03 PMID:19321002
- VPS27: null, homozygous diploid, competitive growth, Relative fitness score: -2.15 PMID:19321002
- RIM101: null, homozygous diploid, competitive growth, Relative fitness score: -2.64 PMID:19321002
- ARL3 (Arf family GTPase ARL3): null, homozygous diploid, competitive growth, Relative fitness score: -2.04 PMID:19321002
- LEO1: null, homozygous diploid, competitive growth, Relative fitness score: -1.78 PMID:19321002
- DFP3: null, homozygous diploid, competitive growth, Relative fitness score: -0.98 PMID:19321002
- YER084W: null, homozygous diploid, competitive growth, Relative fitness score: -1.39 PMID:19321002
- RAV2: null, homozygous diploid, competitive growth, Relative fitness score: -2.6 PMID:19321002
- FRE1 (ferric/cupric-chelate reductase): null, homozygous diploid, competitive growth, Relative fitness score: -2.21 PMID:19321002
- PEX6: null, homozygous diploid, competitive growth, Relative fitness score: -1.33 PMID:19321002
- HDA3: null, homozygous diploid, competitive growth, Relative fitness score: -1.45 PMID:19321002
- YPL182C: null, homozygous diploid, competitive growth, Relative fitness score: -3.74 PMID:19321002
- PTC6 (type 2C protein phosphatase PTC6): null, homozygous diploid, competitive growth, Relative fitness score: -2.05 PMID:19321002
- SKN7: null, homozygous diploid, competitive growth, Relative fitness score: -1.31 PMID:19321002
- PEX8: null, homozygous diploid, competitive growth, Relative fitness score: -2.02 PMID:19321002
- KHA1: null, homozygous diploid PMID:19321002; null, homozygous diploid, competitive growth, Relative fitness score: -2.51 PMID:19321002
- BRP1: null, homozygous diploid, competitive growth, Relative fitness score: -1.54 PMID:19321002
- RCY1: null, homozygous diploid, competitive growth, Relative fitness score: -1.95 PMID:19321002
- SXM1: null, homozygous diploid, competitive growth, Relative fitness score: -0.88 PMID:19321002
- ARO2 (bifunctional chorismate synthase/riboflavin reductase): null, homozygous diploid, competitive growth, Relative fitness score: -2.22 PMID:19321002
- PEX14: null, homozygous diploid, competitive growth, Relative fitness score: -2.57 PMID:19321002
- YME1: null, homozygous diploid, competitive growth, Relative fitness score: -2.15 PMID:19321002
- ARL1: null, homozygous diploid, competitive growth, Relative fitness score: -2.88 PMID:19321002
- YDR203W: null, homozygous diploid, competitive growth, Relative fitness score: -2.64 PMID:19321002
- VPS20: null, homozygous diploid, competitive growth, Relative fitness score: -1.75 PMID:19321002
- UTH1: null, homozygous diploid, competitive growth, Relative fitness score: -1.38 PMID:19321002
- VAM7: null, homozygous diploid, competitive growth, Relative fitness score: -2.08 PMID:19321002
- SSO2: null, homozygous diploid, competitive growth, Relative fitness score: -1.8 PMID:19321002
- PEX15: null, homozygous diploid, competitive growth, Relative fitness score: -1.43 PMID:19321002
- RIM9: null, homozygous diploid, competitive growth, Relative fitness score: -2.3 PMID:19321002
- DDE1: null, homozygous diploid PMID:19321002; null, homozygous diploid, competitive growth, Relative fitness score: -2.71 PMID:19321002
- LAM1: null, homozygous diploid PMID:21908599
- VPS3: null, homozygous diploid, competitive growth, Relative fitness score: -1.07 PMID:19321002
- SKY1: null, homozygous diploid, competitive growth, Relative fitness score: -1.57 PMID:19321002
- ROY1: null, homozygous diploid, competitive growth, Relative fitness score: -1.81 PMID:19321002
- SNT1: null, homozygous diploid, competitive growth, Relative fitness score: -2.08 PMID:19321002
- RPN10: null, homozygous diploid, competitive growth, Relative fitness score: -1.99 PMID:19321002
- COG8 (Golgi transport complex subunit COG8): null, homozygous diploid, competitive growth, Relative fitness score: -2.34 PMID:19321002
- SPP1: null, homozygous diploid, competitive growth, Relative fitness score: -1.06 PMID:19321002
- LGE1: null, homozygous diploid, competitive growth, Relative fitness score: -1.44 PMID:19321002
- MAC1 (Mac1p): null, homozygous diploid PMID:21908599
- BRE5 (Bre5p): null, homozygous diploid, competitive growth, Relative fitness score: -1.5 PMID:19321002
- VPS25: null, homozygous diploid, competitive growth, Relative fitness score: -2.66 PMID:19321002
- SFH5: null, homozygous diploid, competitive growth, Relative fitness score: -0.8 PMID:19321002
- HDA2 (Hda2p): null, homozygous diploid, competitive growth, Relative fitness score: -1.6 PMID:19321002
- MGA2: null, homozygous diploid, competitive growth, Relative fitness score: -3.08 PMID:19321002
- AAT2: null, homozygous diploid, competitive growth, Relative fitness score: -1.72 PMID:19321002
- ERG2: null, homozygous diploid, competitive growth, Relative fitness score: -2.15 PMID:19321002
- URA2: null, homozygous diploid, competitive growth, Relative fitness score: -1.28 PMID:19321002
- FET4: null, homozygous diploid, more sensitive during growth on solid YPD plus BPS than in liquid SD plus BPS PMID:19321002
- SAC1: null, homozygous diploid PMID:21908599
- YMR099C: null, homozygous diploid, competitive growth, Relative fitness score: -1.14 PMID:19321002
- VAM3: null, homozygous diploid, competitive growth, Relative fitness score: -1.06 PMID:19321002
- SGF73: null, homozygous diploid, competitive growth, Relative fitness score: -1.55 PMID:19321002
- YTA7: null, homozygous diploid, competitive growth, Relative fitness score: -1.52 PMID:19321002
- YDR269C: null, homozygous diploid, competitive growth, Relative fitness score: -4.8 PMID:19321002
- WHI2: null, homozygous diploid, competitive growth, Relative fitness score: -1.01 PMID:19321002
- RIM20 (Rim20p): null, homozygous diploid PMID:19321002; null, homozygous diploid, competitive growth, Relative fitness score: -2.25 PMID:19321002
- FET3: null, homozygous diploid PMID:19321002; null, homozygous diploid, competitive growth, Relative fitness score: -3.85 PMID:19321002; null, homozygous diploid PMID:21908599
- FPS1: null, homozygous diploid, competitive growth, Relative fitness score: -2.36 PMID:19321002
- YGL152C: null, homozygous diploid, competitive growth, Relative fitness score: -2.2 PMID:19321002
- PEX10: null, homozygous diploid, competitive growth, Relative fitness score: -2.56 PMID:19321002
- UBP3: null, homozygous diploid, competitive growth, Relative fitness score: -1.46 PMID:19321002
- SET3: null, homozygous diploid, competitive growth, Relative fitness score: -2.07 PMID:19321002
- FTR1: null, homozygous diploid PMID:19321002; null, homozygous diploid, competitive growth, Relative fitness score: -4.72 PMID:19321002; null, homozygous diploid PMID:21908599
- STP22: null, homozygous diploid PMID:19321002; null, homozygous diploid, competitive growth, Relative fitness score: -3.45 PMID:19321002
- LYS1: null, homozygous diploid, competitive growth, Relative fitness score: -1.01 PMID:19321002
- RIM21: null, homozygous diploid, competitive growth, Relative fitness score: -2.1 PMID:19321002
- DOA1: null, homozygous diploid, competitive growth, Relative fitness score: -2.18 PMID:19321002
- OPI1: null, homozygous diploid, competitive growth, Relative fitness score: -3.28 PMID:19321002
- NHX1: null, homozygous diploid, competitive growth, Relative fitness score: -2.08 PMID:19321002
- YDR455C: null, homozygous diploid, displays sensitivity in liquid SD plus BPS but not on solid YPD plus BPS PMID:19321002; null, homozygous diploid, competitive growth, Relative fitness score: -4.3 PMID:19321002
- ARP6: null, homozygous diploid, competitive growth, Relative fitness score: -2.02 PMID:19321002
- URA1: null, homozygous diploid, competitive growth, Relative fitness score: -1.39 PMID:19321002
- YGR182C: null, homozygous diploid, competitive growth, Relative fitness score: -1.36 PMID:19321002
- GEF1 (Gef1p): null, homozygous diploid, competitive growth, Relative fitness score: -3.65 PMID:19321002; null, homozygous diploid PMID:21908599
- PEX13: null, homozygous diploid, competitive growth, Relative fitness score: -2.06 PMID:19321002
- PEX3: null, homozygous diploid, competitive growth, Relative fitness score: -2.3 PMID:19321002
- RCI37: null, homozygous diploid, competitive growth, Relative fitness score: -1.51 PMID:19321002
- YJL027C: null, homozygous diploid, competitive growth, Relative fitness score: -1.64 PMID:19321002
- DAP1: null, homozygous diploid PMID:19321002; null, homozygous diploid, competitive growth, Relative fitness score: -4.33 PMID:19321002
- RRM3: null, homozygous diploid, competitive growth, Relative fitness score: -1.49 PMID:19321002
- CHL4: null, homozygous diploid, competitive growth, Relative fitness score: -1.19 PMID:19321002
- LTE1: null, homozygous diploid, competitive growth, Relative fitness score: -2.05 PMID:19321002
- VPS52: null, homozygous diploid, competitive growth, Relative fitness score: -1.8 PMID:19321002
- GVP36 (Gvp36p): null, homozygous diploid, competitive growth, Relative fitness score: -1.37 PMID:19321002
- YDR271C: null, homozygous diploid, competitive growth, Relative fitness score: -2.56 PMID:19321002
- VPS21: null, homozygous diploid, competitive growth, Relative fitness score: -2.29 PMID:19321002
- GET3: null, homozygous diploid, competitive growth, Relative fitness score: -1.62 PMID:19321002
- SNF8: null, homozygous diploid, competitive growth, Relative fitness score: -2.3 PMID:19321002
- RIM8: null, homozygous diploid PMID:19321002; null, homozygous diploid, competitive growth, Relative fitness score: -2.99 PMID:19321002
- VPS24: null, homozygous diploid, competitive growth, Relative fitness score: -2.19 PMID:19321002
- CCC2: null, homozygous diploid, competitive growth, Relative fitness score: -1.65 PMID:19321002; null, homozygous diploid PMID:21908599
- YDL118W: null, homozygous diploid, competitive growth, Relative fitness score: -2.6 PMID:19321002
- PDX3: null, homozygous diploid, competitive growth, Relative fitness score: -2.38 PMID:19321002
- VMA3: null, homozygous diploid PMID:21908599
- ERG3 (C-5 sterol desaturase): null, homozygous diploid, competitive growth, Relative fitness score: -1.21 PMID:19321002; null, homozygous diploid PMID:21908599
- GCS1: null, homozygous diploid, competitive growth, Relative fitness score: -2 PMID:19321002
- MCX1: null, homozygous diploid, competitive growth, Relative fitness score: -1.54 PMID:19321002
- ATX1: null, homozygous diploid, competitive growth, Relative fitness score: -4.62 PMID:19321002; null, homozygous diploid PMID:21908599
- VPS4: null, homozygous diploid, competitive growth, Relative fitness score: -1.81 PMID:19321002
- FBP26: null, homozygous diploid, competitive growth, Relative fitness score: -1.69 PMID:19321002

Phenotype: resistance to chemicals: decreased (disodium 4,7-diphenyl-1,10-phenanthroline 4',4''-disulfonate)
Parent terms: is a resistance to chemicals: decreased
